abnormal radial glial cell morphology
Mus musculus, Mouse Genome Informatics, Mammalian Phenotype annotations of single-gene genotypes

any structural anomaly of the supporting cells of the developing central nervous system that guide neuronal migration during development and exchange metabolites with developing and migrating neurons; these cells differentiate into astrocytes and some neuronal types in the adult

Identifier: MP:0003648
Synonyms: abnormal radial glia
Parent terms: is a abnormal CNS glial cell morphology; is a abnormal neuron differentiation
Child terms with annotated genes: abnormal Muller cell morphology (20); abnormal radial glial cell number (5); abnormal radial glial cell endfoot morphology (5)

Genes whose perturbation gives this phenotype (15):
- Lamc1 (laminin, gamma 1): Lamc1<tm1Umr>/Lamc1<tm1Umr> PMID:12122064
- Fkrp (fukutin related protein): Fkrp<tm1Scbr>/Fkrp<tm1Scbr> PMID:19155270; Fkrp<tm1Scbr>/? PMID:26306834
- Tmem161b (transmembrane protein 161B): Tmem161b<em1Jgg>/Tmem161b<em1Jgg> PMID:36669109; Tmem161b<em2Jgg>/Tmem161b<em2Jgg> PMID:36669109; Tmem161b<em1Jgg>/Tmem161b<em3Jgg> PMID:36669109; 1 more
- Eml1 (echinoderm microtubule associated protein like 1): Eml1<heco>/? PMID:24859200
- Pafah1b1 (platelet-activating factor acetylhydrolase, isoform 1b, subunit 1): Pafah1b1<tm1Or>/Pafah1b1<+> PMID:11344260
- Foxc1 (forkhead box C1): Foxc1<hith>/Foxc1<hith> PMID:17715063
- Pomgnt1 (protein O-linked mannose beta 1,2-N-acetylglucosaminyltransferase): Pomgnt1<tm1.1Cfg>/Pomgnt1<tm1.1Cfg> PMID:26306834
- Neurog2 (neurogenin 2): Neurog2<tm4Fgu>/Neurog2<tm4Fgu> PMID:18448566
- Plxnb2 (plexin B2): Plxnb2<tm1Matl>/Plxnb2<tm1Matl> PMID:17409257
- Gli3 (GLI-Kruppel family member GLI3): Gli3<Pdn>/Gli3<Pdn> PMID:9232833
- Itgb8 (integrin beta 8): Itgb8<tm1Lfr>/Itgb8<tm1Lfr> PMID:12050137
- Adgrg1 (adhesion G protein-coupled receptor G1): Adgrg1<tm1Lex>/Adgrg1<tm1Lex> PMID:18509043
- Foxp2 (forkhead box P2): Foxp2<tm1Bux>/Foxp2<tm1Bux> PMID:15983371; Foxp2<tm1Bux>/Foxp2<+> PMID:15983371
- Dync1h1 (dynein cytoplasmic 1 heavy chain 1): Dync1h1<tm1.1Ics>/Dync1h1<+> PMID:36933672
- Rora (RAR-related orphan receptor alpha): Rora<tmgc26>/Rora<tmgc26> PMID:20722722

Further genes annotated to more specific terms (27):
- Aipl1 (aryl hydrocarbon receptor-interacting protein-like 1)
- Crppa (CDP-L-ribitol pyrophosphorylase A)
- Pomgnt2 (protein O-linked mannose beta 1,4-N-acetylglucosaminyltransferase 2)
- Cdkn1b (cyclin dependent kinase inhibitor 1B)
- Wdfy3 (WD repeat and FYVE domain containing 3)
- Nrg1 (neuregulin 1)
- Hes5 (hes family bHLH transcription factor 5)
- Neurod1 (neurogenic differentiation 1)
- Atoh7 (atonal bHLH transcription factor 7)
- Lamb2 (laminin, beta 2)
- Rs1 (retinoschisis (X-linked, juvenile) 1 (human))
- Gpr34 (G protein-coupled receptor 34)
- Lama1 (laminin, alpha 1)
- Hspg2 (perlecan (heparan sulfate proteoglycan 2))
- Map3k1 (mitogen-activated protein kinase kinase kinase 1)
- Adrb2 (adrenergic receptor, beta 2)
- Nr2e1 (nuclear receptor subfamily 2, group E, member 1)
- Cbs (cystathionine beta-synthase)
- Gatad2b (GATA zinc finger domain containing 2B)
- Dmd (dystrophin, muscular dystrophy)
- Bloc1s2 (biogenesis of lysosomal organelles complex-1, subunit 2)
- B4gat1 (beta-1,4-glucuronyltransferase 1)
- Prph2 (peripherin 2)
- Crb1 (crumbs family member 1, photoreceptor morphogenesis associated)
- Gnat2 (G protein subunit alpha transducin 2)
- Syne2 (spectrin repeat containing, nuclear envelope 2)
- Pde6b (phosphodiesterase 6B, cGMP, rod receptor, beta polypeptide)
